Organism: Homo sapiens
Source: ChEA3, GTEx co-expression library
Content: the 300 genes whose expression follows the factor's most closely across GTEx samples

Co-expressed genes (300):
STX16, DDX39B, CLK2, ATM, FAM111A, NKTR, RBM39, LZTR1, RBM5, SF3B1, VPS13C, CCNL2, ODF2L, PRPF3, RBCK1, WDR11, ERCC5, PLXNA3, RSRP1, DNAJA2, ABCD4, DDX17, CUL7, TTC14, AHSA2P,
POFUT2, RNF213, SRSF6, MON2, ALG13, PARP10, PSMA3-AS1, P3H1, BTN3A3, ACIN1, ADAR, ORMDL1, UAP1L1, CHKB, IRF9, MDM4, SRSF5, TAF1C, FAM193B, ARGLU1, SKIC2, ZC3H11A, OGT, IRF3, TIA1,
AGO3, ZNF841, TBC1D2B, ZDHHC8, TMEM259, CDK5RAP3, UBA7, DDX5, ZMYM6, ANAPC15, TYK2, PCED1A, TTC31, PNN, GATAD1, NPHP3, ATP13A1, SPRYD7, NHLRC3, MRNIP, ARFGAP1, HNRNPH1, PINK1, KHDC4, TUSC2,
SUPT7L, ZRANB2, GDE1, DMTF1, NDUFB9, INTS3, SRSF11, XAF1, PARP14, TOP3B, NXF1, LENG8, SAMD9L, GHITM, UNK, AKAP17A, PSMC3, CPSF7, SETD3, ELOC, PPWD1, U2AF2, UBE2M, PRKN, CLK1,
PSMD4, PAXBP1, PNISR, PLAG1, EML3, SNAPC5, FBXL17, TTC1, PARP12, ADPGK, PTPN23, BTN3A1, MAN2C1, WSB1, SLC35E2B, IKBKB, THOC7, SMAP1, AKTIP, RUSF1, SRSF1, DHX58, SRRM2, CREBZF, WASHC4,
TNFRSF14, PCBP1-AS1, TTLL3, RBM33, XTBD1, GSK3A, TRIM22, POLR2I, CPSF6, EMC4, RBM6, NDUFB6, FAF1, UBE2D2, GUSB, EFHC1, METTL3, HK1, GSDMD, MED12, NDUFAF4, NDUFA5, MAPKAP1, PCMT1, CHMP4B,
ZNF783, PPP2CA, SLC30A7, C1RL-AS1, COXFA4, ANKRD10, VDAC2, ANAPC11, STUB1, CISD1, CDK3, MRPL47, E2F5, TNRC6A, SRSF7, POGZ, PML, CAD, IST1, PCGF3, CCNT2, RBM25, THAP4, NDUFA8, PSMB6,
ZSWIM8, MAN1B1, GOLGA3, PAN2, SHFL, KGD4, TRPC4AP, FNBP4, ZBTB25, GIGYF1, ZBTB1, GGA3, WDR6, GSAP, PRP4K, ISCA1, TIMM50, RGL2, SLC38A10, TRA2A, SMPD4, CDC25B, NDUFA12, CAMKMT, ZNF559,
C1S, GTF3C6, CDK10, ZNF182, CCDC14, SREK1, ZMAT1, ACO2, ACCS, COPS5, RAB5B, EOLA2-DT, AKAP6, SPICE1, PTBP1, IDUA, TUBGCP6, ATPAF1, U2SURP, SLIRP, C1R, IFI44, TMEM214, PPP1R2, ATP5MK,
NDUFA6, PARP9, TBCK, DIP2A, WDR81, COA8, NDUFS3, CCSER2, ATF6B, CDK9, HMCES, KCMF1, FAM174A, METTL17, MICOS13, UHRF2, GANAB, PRKCSH, CPNE1, MDK, GORAB, ZNF83, TTC17, UBA6, MXRA8,
C1QTNF6, PFDN1, AMN1, RBM26, CHCHD4, CACNA2D3, CDK13, GLT8D1, KPNA4, PDCL3, RPUSD3, STAU2, COX6C, HOMER1, AGAP6, INVS, NAT9, HEXD, PIK3CB, LCMT1, ZNF207, NADSYN1, VDAC3, STARD3, SLC4A1AP,
MOV10, CIITA, MRPS17, MKKS, PAN3, FUBP1, CAB39, CCDC124, PRPF38B, UQCRFS1, UBL7, RTF1, BTN3A2, MSANTD2, OLA1, IDH3A, HSPB8, HDAC7, ZNF266, SP140L, MRPL35, SLFN11, MYO15B, BCL7B, SRSF2

Transcription factor: STAT2 (signal transducer and activator of transcription 2)
